GO term: positive regulation of translational termination
Species: Schizosaccharomyces pombe
Database: Gene Ontology annotations
Description: Any process that activates or increases the frequency, rate or extent of translational termination.
Identifier: GO:0045905
Synonyms: up regulation of translational termination; up-regulation of translational termination; upregulation of translational termination
Parent terms: is a regulation of translational termination; is a positive regulation of protein-containing complex disassembly; is a positive regulation of translation
Regulates: positively regulates translational termination
Aspect: biological process
Evidence codes: IBA biological aspect of ancestor

Genes annotated directly (1):
- jmj1 (histone demethylase Jmj1): involved in, IBA
